# Distal myopathy Markesbery-Griggs type

Organism: Homo sapiens
Source: Enrichr library Rare Diseases GeneRIF Gene Lists
Set type: genes associated with a disease
Resource: https://www.ncbi.nlm.nih.gov/gene/about-generif

Genes (39):
CAV3, SYNM, ACTA1, MEGF10, PYROXD1, CCDC78, MATR3, TIA1, FLNC, FHL1, SELENON, KLHL9, SOD2, NEB, MYBPC3, TPM3, ATXN3, GNE, OBSCN, TPM2, ANO5, FARS2, CRYAB, VCP, SMPD1,
TTN, MYH7, DNAJB6, AGRN, ADSS1, COL6A1, DES, DYSF, CAPN3, GARS1, MYOT, AQP4, HSPB8, MAP3K20
